Organism: Homo sapiens
Source: Harmonizome dataset GO Molecular Function Annotations 2025
Set type: molecular function
Association: gene-molecular function associations from curated gene annotations
Measurement: association by literature curation

Genes (30):
SERPINB3, CLDN1, SLAMF1, BSG, HAVCR1, CLDN9, CLEC5A, PLSCR1, SPAM1, NECTIN1, AXL, CD209, SIVA1, CR2, MYH10, GPR15, DAG1, HYAL3, SLC20A2, DPP4, TYRO3, ACE2, CLEC4G, HYAL2, CLEC4M,
ILF3, CD55, CD81, CLDN6, MYH9

Gene set: virus receptor activity
Combining with a virus component and mediating entry of the virus into the cell. (Gene Ontology, GO_0001618)
Link: http://amigo.geneontology.org/amigo/term/GO:0001618
